Organism: Homo sapiens
Source: miEAA, NPInter mature

microRNAs (1):
- hsa-miR-106a-3p

microRNA set: RP11-367B6.2
